Archaeoprepona demophon: curated Gene Ontology annotations
Source: UniProt-GOA
Evidence codes: IDA direct assay; TAS traceable author statement

extracellular region (cellular component, GO:0005576)
- P84156 (Defensin ARD1): located in, TAS PMID:14978308

antifungal humoral response (biological process, GO:0019732)
- P84156: involved in, IDA PMID:14978308

defense response (biological process, GO:0006952)
- P84156: involved in, TAS PMID:14978308
